Organism: Rattus norvegicus
Source: Reactome, Enrichment Map gene sets
Note: members projected from human orthologs

Genes (4):
- Slco1a4 (solute carrier organic anion transporter family, member 1a4)
- Slc22a1 (solute carrier family 22 member 1)
- Alb (albumin)
- Abcg2 (ATP binding cassette subfamily G member 2)

Pathway: Ciprofloxacin ADME
Identifier: 10187145
